# TC-S 7006

Organism: Homo sapiens
Source: Probes & Drugs

Targets (6):
- MAPK13 (mitogen-activated protein kinase 13): biochemical pActivity 5.07; cellular pActivity 6.16
- MAPK11 (mitogen-activated protein kinase 11): biochemical pActivity 5.07; cellular pActivity 6.16
- MAP3K8 (mitogen-activated protein kinase kinase kinase 8): inhibitor; biochemical pActivity 7.3
- EIF2AK2 (eukaryotic translation initiation factor 2 alpha kinase 2): biochemical pActivity 6.6
- MAPK12 (mitogen-activated protein kinase 12): biochemical pActivity 5.07; cellular pActivity 6.16
- MAPK14 (mitogen-activated protein kinase 14): biochemical pActivity 5.07; cellular pActivity 6.16
